Organism: Rattus norvegicus
Source: miEAA, GO Annotations indirect mature

microRNAs (1):
rno-miR-127-3p

microRNA set: T-helper 2 cell differentiation (GO:0045064)
